common ventricle
Mus musculus, Mouse Genome Informatics, Mammalian Phenotype annotations of single-gene genotypes

the presence of only one working lower chamber in the heart, usually with a virtual absence of the ventricular septum and usually present in conjunction with double inlet left or right ventricle

Identifier: MP:0010432
Synonyms: single ventricle; univentricular heart
Parent terms: is a abnormal interventricular septum morphology

Genes whose perturbation gives this phenotype (14):
- Adgrl2 (adhesion G protein-coupled receptor L2): Adgrl2<tm1b(EUCOMM)Hmgu>/Adgrl2<tm1b(EUCOMM)Hmgu> PMID:31206334
- Myl2 (myosin, light polypeptide 2, regulatory, cardiac, slow): Myl2<tm1(Hand1)Tana>/Myl2<+> PMID:15143159
- Foxh1 (forkhead box H1): Foxh1<b2b2662Clo>/Foxh1<b2b2662Clo>
- Pcsk6 (proprotein convertase subtilisin/kexin type 6): Pcsk6<tm1Rob>/Pcsk6<tm1Rob> PMID:10809672
- Hand2os1 (Hand2, opposite strand 1): Hand2os1<em1Eno>/Hand2os1<em1Eno> PMID:27783597
- Kat6a (K(lysine) acetyltransferase 6A): Kat6a<tm1Avo>/Kat6a<tm1Avo> PMID:22921202
- Ovol2 (ovo like zinc finger 2): Ovol2<tm1Xdai>/Ovol2<tm1Xdai> PMID:16423343
- Nkx2-5 (NK2 homeobox 5): Nkx2-5<tm1Siz>/Nkx2-5<tm1Siz> PMID:10021345
- Smyd1 (SET and MYND domain containing 1): Smyd1<tm1Dsr>/Smyd1<tm1Dsr> PMID:11923873
- Sall4 (spalt like transcription factor 4): Sall4<Gt(XE027)Byg>/Sall4<+> PMID:16380715
- Flna (filamin, alpha): Flna<tm1.2Caw>/Y PMID:17172441
- Mycn (Mycn proto-oncogene, bHLH transcription factor): Mycn<tm1Knd>/Mycn<tm1Knd> PMID:8404543
- Tbx20 (T-box 20): Tbx20<em1Ona>/Tbx20<em1Ona> PMID:32035085
- Gata4 (GATA binding protein 4): Gata4<tm1Sho>/Gata4<tm1Sho> PMID:11297508
